# MLS000757116

Organism: Homo sapiens
Source: DSigDB
Evidence: PubChem bioassay activity

Targets (5):
- RAD54L (RAD54 like)
- FEN1 (flap structure-specific endonuclease 1): Potency 39.8107 uM
- GSK3A (glycogen synthase kinase 3 alpha): AC50_uM 174.6 uM
- HCRTR1 (hypocretin receptor 1)
- TDP1 (tyrosyl-DNA phosphodiesterase 1): Potency 23.1093 uM
